Relations of Homo sapiens CTNND1 in curated interaction databases, through Pathway Commons

CTNND1 interacts with ACTA1 (HPRD) [PMID 11969288]; ACTB (BioGRID) [PMID 34079125]; ACTG1 (BioGRID) [PMID 12835311]; AFDN (BioGRID) [PMID 34079125]; AGO2 (IntAct) [PMID 28877994]; AHCY (IntAct) [PMID 28877994]; AIMP2 (BioGRID) [PMID 35546148]; ANK3 (BioGRID) [PMID 34079125]; ANLN (BioGRID) [PMID 31586073]; AP2M1 (IntAct/BioGRID) [PMID 24189400]; APP (BioGRID) [PMID 21244100, 21832049]; ARF6 (BioGRID) [PMID 34079125]; ARHGAP21 (IntAct/BioGRID) [PMID 32203420]; ARL13B (BioGRID) [PMID 35844135]; ARRB2 (IntAct/BioGRID) [PMID 17620599]; ATF2 (IntAct/BioGRID) [PMID 22304920]; ATG16L1 (BioGRID) [PMID 37689310]; ATP4A (BioGRID) [PMID 17255364]; AURKA (BioGRID) [PMID 23443559]; B2M (IntAct) [PMID 28169297]; BIRC3 (BioGRID) [PMID 30948266]; BLK (BioGRID) [PMID 33961781]; BMI1 (BioGRID) [PMID 24457600]; BRD4 (BioGRID) [PMID 32416067]; BTRC (BioGRID) [PMID 27316454].
CTNND1 interacts with C11orf52 (BioGRID) [PMID 34079125]; CAMK2D (IntAct) [PMID 29426014]; CAV1 (BioGRID) [PMID 34079125]; CCDC6 (BioGRID) [PMID 32062451]; CCDC8 (BioGRID) [PMID 24711643]; CCNF (BioGRID) [PMID 33729478, 36114006]; CDC42 (BioGRID) [PMID 31871319]; CDC5L (IntAct/BioGRID) [PMID 20467437]; CDH1 (BIND/IntAct/BioGRID/HPRD) [PMID 7542250, 7651399, 7876318, 9535896, 10409703, 12427869 and 17 more]; CDH11 (BioGRID) [PMID 25466890]; CDH2 (IntAct/BioGRID) [PMID 12604612, 14625392, 20371349, 21357690, 33961781]; CDH24 (HPRD) [PMID 12734196]; CDH3 (BioGRID/HPRD) [PMID 8660921, 23180380]; CDH5 (IntAct/BioGRID/HPRD) [PMID 9378757, 11855855, 28514442, 33961781]; CDH8 (IntAct/BioGRID) [PMID 28514442, 33961781]; CEP135 (IntAct/BioGRID) [PMID 26638075]; CEP63 (IntAct) [PMID 35709258]; CFTR (IntAct) [PMID 29924966, 36012204]; CIT (BioGRID) [PMID 31586073]; CLDN4 (BioGRID) [PMID 36237976]; CLEC16A (BioGRID) [PMID 36538041]; COL17A1 (BioGRID/HPRD) [PMID 10321838]; COL1A1 (BioGRID) [PMID 33961781]; CSNK1E (BioGRID) [PMID 21670201]; CST1 (BioGRID) [PMID 36369321].
CTNND1 interacts with CTDSPL (IntAct/BioGRID) [PMID 27880917]; CTNNA1 (BioGRID) [PMID 7651399, 34079125, 37381005]; CTNNA3 (IntAct/BioGRID) [PMID 28514442, 33961781]; CTNNB1 (BioGRID/HPRD) [PMID 9535896, 11712088, 27684187, 33961781, 34079125, 35271311 and 1 more]; CTTN (IntAct/DIP/BioGRID/HPRD) [PMID 12835311, 17576929, 28877994]; CUL3 (IntAct/BioGRID) [PMID 21145461, 35563538]; CXADR (BioGRID) [PMID 34079125]; DIRAS3 (BioGRID) [PMID 34079125]; DISC1 (IntAct) [PMID 31413325]; DNAJC5 (BioGRID) [PMID 33957083]; DOT1L (BioGRID) [PMID 35850772]; DVL2 (BioGRID) [PMID 36398662]; DYRK1A (BioGRID) [PMID 30979931]; EBAG9 (BioGRID) [PMID 34079125]; EFTUD2 (BioGRID) [PMID 28515276]; EGFR (IntAct/BioGRID/HPRD) [PMID 9535896, 14996911, 15657067, 24189400, 24658140, 24797263 and 4 more]; EGLN3 (BioGRID) [PMID 26972000]; EIF4A3 (BioGRID) [PMID 34133714]; EIF4G3 (BioGRID) [PMID 35780119]; EPB41L4A (BioGRID) [PMID 34079125]; EPHA4 (IntAct/BioGRID) [PMID 35384245]; EPHA7 (IntAct/BioGRID) [PMID 35384245]; ERBIN (BioGRID/HPRD) [PMID 11821434]; EZR (IntAct/BioGRID) [PMID 29568061, 34079125]; FBXO32 (BioGRID) [PMID 33462405].
CTNND1 interacts with FBXW7 (BioGRID) [PMID 33658012]; FER (HPRD) [PMID 12640114]; FLOT1 (BioGRID) [PMID 34079125]; FOXB1 (IntAct/BioGRID) [PMID 25609649]; FRMD5 (IntAct) [PMID 22846708]; FYN (BioGRID) [PMID 12640114, 12835311]; G3BP1 (IntAct/BioGRID) [PMID 26777405, 34901782]; GBF1 (BioGRID) [PMID 31519766]; GJA1 (BioGRID) [PMID 34079125]; GJD3 (BioGRID) [PMID 34079125]; GLDC (BioGRID) [PMID 34244482]; GRIK2 (HPRD) [PMID 12151522]; GSK3A (BioGRID) [PMID 36779422]; GSK3B (BioGRID/HPRD) [PMID 12885254, 28069439, 30711629, 36779422]; HDAC6 (BioGRID) [PMID 35676659]; HNRNPL (BioGRID) [PMID 28611215]; HRAS (IntAct/BioGRID) [PMID 30194290, 30639242]; HSCB (IntAct/BioGRID) [PMID 28380382]; HSPA8 (BioGRID) [PMID 27684187]; IFI16 (BioGRID) [PMID 25693804]; ITFG1 (BioGRID) [PMID 25437307]; JUP (BioGRID/HPRD) [PMID 7876318, 9535896, 27684187]; KCNK3 (IntAct) [PMID 36012204]; KCTD6 (IntAct/BioGRID) [PMID 25416956, 32296183]; KIF14 (BioGRID) [PMID 31586073].
CTNND1 interacts with KIF20A (BioGRID) [PMID 31586073]; KLHL22 (BioGRID) [PMID 33961781]; KRAS (IntAct/BioGRID) [PMID 30194290, 30639242, 34079125]; L1TD1 (IntAct) [PMID 25702638]; LAMP1 (IntAct/BioGRID) [PMID 29568061, 34079125]; LAMP2 (BioGRID) [PMID 34079125]; LAMP3 (BioGRID) [PMID 34079125]; LAMTOR1 (BioGRID) [PMID 34079125]; LCK (BioGRID) [PMID 12835311, 34079125]; LGALS3BP (BioGRID) [PMID 29207493]; LGALS9 (BioGRID) [PMID 31995728]; LMAN1 (BioGRID) [PMID 34079125]; LRRK2 (IntAct) [PMID 31046837]; LYN (BioGRID) [PMID 34079125, 36736316]; MAPK1 (BioGRID) [PMID 32010791]; MAPK3 (BioGRID) [PMID 32010791]; MAPT (IntAct) [PMID 35063084]; MARCKS (BioGRID) [PMID 34079125]; MATR3 (BioGRID) [PMID 29884807]; MCM2 (BioGRID) [PMID 25963833]; MCM7 (IntAct) [PMID 23764002]; MEN1 (BioGRID) [PMID 35850772]; MIB1 (BioGRID) [PMID 31462741]; MIF (BioGRID) [PMID 35271311]; MOB3C (BioGRID) [PMID 37536630].
CTNND1 interacts with MTMR7 (BioGRID) [PMID 27432908]; MTNR1B (IntAct/HPRD) [PMID 17215244, 26514267]; MUC1 (BioGRID/HPRD) [PMID 11181067]; MYC (IntAct/BioGRID) [PMID 21150319, 29467282, 35013218, 36424410]; NAA40 (BioGRID) [PMID 33916271]; NACA (BioGRID) [PMID 30948508]; NANOS1 (IntAct) [PMID 17047063]; NAPA (IntAct) [PMID 28877994]; NAPG (IntAct) [PMID 28877994]; NGEF (BioGRID) [PMID 32203420]; NRAS (IntAct/BioGRID) [PMID 30194290, 30639242]; NTRK1 (BioGRID) [PMID 25921289]; NTRK3 (IntAct/BioGRID) [PMID 35384245]; NUPR1 (BioGRID) [PMID 32780723]; NXF1 (BioGRID) [PMID 22658674]; OCLN (BioGRID) [PMID 34079125]; OGT (BioGRID) [PMID 26707622, 32994395]; OTUB1 (IntAct/BioGRID) [PMID 26752685]; OVOL2 (BioGRID) [PMID 35896951]; PABPC1 (IntAct) [PMID 28877994]; PANX1 (BioGRID) [PMID 34079125]; PARD3 (BioGRID) [PMID 34079125]; PCM1 (BioGRID) [PMID 32062451]; PHETA1 (BioGRID) [PMID 33961781]; PHGDH (IntAct) [PMID 28877994].
CTNND1 interacts with PHLPP1 (BioGRID) [PMID 33397691]; PIP (BioGRID) [PMID 33961781]; PKHD1 (BioGRID) [PMID 34079125]; PLEKHA4 (BioGRID) [PMID 31091453]; PLEKHA7 (IntAct) [PMID 19041755, 28877994]; PLEKHG7 (IntAct/BioGRID) [PMID 32203420]; PLPP3 (IntAct/BioGRID) [PMID 20123964]; PPP4R1 (IntAct/BioGRID) [PMID 26496610]; PPT1 (BioGRID) [PMID 26217791]; PRKD2 (BioGRID) [PMID 30652415]; PRKN (BioGRID) [PMID 35256949, 35509820]; PSEN1 (BioGRID/HPRD) [PMID 10208590, 11226248, 28069439]; PTPN6 (BioGRID/HPRD) [PMID 10835420]; PTPRA (BioGRID) [PMID 32062451]; PTPRJ (IntAct/BioGRID/HPRD) [PMID 12370829, 12475979]; PTPRM (BioGRID/HPRD) [PMID 10753936]; RAB11A (BioGRID) [PMID 34079125, 37232246]; RAB25 (BioGRID) [PMID 37232246]; RAB2A (BioGRID) [PMID 34079125]; RAB35 (BioGRID) [PMID 34079125]; RAB4A (BioGRID) [PMID 34079125, 37232246]; RAB5A (BioGRID) [PMID 34079125]; RAB5C (BioGRID) [PMID 34079125]; RAB7A (BioGRID) [PMID 34432599]; RAB9A (BioGRID) [PMID 34079125].
CTNND1 interacts with RAC1 (BioGRID) [PMID 31871319]; RAC2 (BioGRID) [PMID 31871319]; RAD18 (BioGRID) [PMID 27377895]; RAF1 (BioGRID) [PMID 36244648]; RANBP9 (BioGRID) [PMID 34383978]; RC3H2 (BioGRID) [PMID 30209976]; RECQL4 (BioGRID) [PMID 29229926]; RET (IntAct/BioGRID) [PMID 21357690, 32062451]; RHOA (BioGRID) [PMID 31871319]; RHOB (BioGRID) [PMID 31871319, 34079125]; RHOC (BioGRID) [PMID 31871319]; RHOD (BioGRID) [PMID 31871319]; RHOG (BioGRID) [PMID 31871319]; RHOH (BioGRID) [PMID 27574848, 31871319]; RHOQ (BioGRID) [PMID 31871319]; RHOU (BioGRID) [PMID 31871319]; RHOV (BioGRID) [PMID 31871319]; RIPK3 (BioGRID) [PMID 21903422]; RMC1 (IntAct/BioGRID) [PMID 33144569]; RND1 (BioGRID) [PMID 31871319]; RND2 (BioGRID) [PMID 31871319]; RND3 (BioGRID) [PMID 31871319]; RNF113A (BioGRID) [PMID 35819319]; RNF144A (BioGRID) [PMID 29212245]; RNF43 (BioGRID) [PMID 34702444].
CTNND1 interacts with RPN1 (IntAct) [PMID 28877994]; RPRD1B (IntAct) [PMID 28877994]; RPS6KA2 (BioGRID) [PMID 31678930]; RPS6KA3 (BioGRID) [PMID 31678930]; RPSA (IntAct) [PMID 28877994]; RRBP1 (IntAct) [PMID 28877994]; RRP1B (IntAct) [PMID 20926688]; RSPRY1 (IntAct) [PMID 28877994]; RYBP (IntAct) [PMID 34316702]; SAFB (IntAct) [PMID 28877994]; SDC4 (IntAct) [PMID 28877994]; SEC13 (IntAct) [PMID 28877994]; SEC23A (IntAct) [PMID 28877994]; SEC23B (IntAct) [PMID 28877994]; SEC24C (IntAct) [PMID 28877994]; SEH1L (IntAct) [PMID 28877994]; SEMA7A (IntAct) [PMID 28877994]; SEPHS1 (IntAct) [PMID 28877994]; SEPTIN2 (IntAct) [PMID 28877994]; SEPTIN7 (IntAct) [PMID 28877994]; SERPINH1 (IntAct) [PMID 28877994]; SET (IntAct) [PMID 28877994]; SETD1A (IntAct) [PMID 28877994]; SF1 (IntAct) [PMID 28877994]; SFN (IntAct) [PMID 36931259].
CTNND1 interacts with SFPQ (IntAct) [PMID 28877994]; SGF29 (IntAct) [PMID 28877994]; SGTA (IntAct) [PMID 28877994]; SH3GL1 (IntAct) [PMID 28877994]; SH3KBP1 (IntAct) [PMID 28877994]; SHKBP1 (IntAct) [PMID 28877994]; SIPA1L3 (IntAct) [PMID 28877994]; SIRT6 (BioGRID) [PMID 34244565]; SLBP (IntAct) [PMID 28877994]; SMN1 (IntAct) [PMID 28877994]; SMN2 (IntAct) [PMID 28877994]; SMTN (IntAct) [PMID 28877994]; SMURF1 (BioGRID) [PMID 32010791]; SNCA (BioGRID) [PMID 18541383]; SNRNP70 (IntAct) [PMID 28877994]; SNW1 (IntAct) [PMID 28877994]; SNX9 (IntAct) [PMID 28877994]; SOD1 (IntAct/BioGRID) [PMID 30021884]; SORBS1 (IntAct) [PMID 28877994]; SORBS2 (IntAct) [PMID 28877994]; SOX2 (IntAct/BioGRID) [PMID 23667531]; SPINT1 (IntAct) [PMID 28877994]; SPOP (BioGRID) [PMID 32905556]; SPTAN1 (IntAct) [PMID 28877994]; SPTBN1 (IntAct) [PMID 28877994].
CTNND1 interacts with SQSTM1 (IntAct/BioGRID) [PMID 20562859, 28877994, 34079125]; SRC (IntAct/BioGRID/HPRD) [PMID 11382764, 12640114, 28877994, 36736316]; SRRM2 (IntAct) [PMID 28877994]; SRRT (IntAct) [PMID 28877994]; SSR1 (IntAct) [PMID 28877994]; STAU1 (BioGRID) [PMID 36232890]; STOML2 (IntAct) [PMID 28877994]; STON2 (IntAct) [PMID 28877994]; STX4 (BioGRID) [PMID 34079125]; STX6 (BioGRID) [PMID 34079125]; STX7 (BioGRID) [PMID 34079125]; SUMO2 (BioGRID) [PMID 19394292]; TARBP2 (IntAct) [PMID 28877994]; TAX1BP3 (BioGRID) [PMID 33961781]; TEC (BioGRID) [PMID 36736316]; TGFB1 (BioGRID) [PMID 27684187]; TGOLN2 (IntAct/BioGRID) [PMID 29568061]; TIPARP (BioGRID) [PMID 35439318]; TMEM17 (IntAct/BioGRID) [PMID 26638075]; TMEM216 (IntAct/BioGRID) [PMID 26638075]; TNIP2 (BioGRID) [PMID 27609421]; TNRC6A (IntAct) [PMID 28877994]; TRIM25 (BioGRID) [PMID 35780119]; TRIM31 (BioGRID) [PMID 34650049]; TRIM67 (BioGRID) [PMID 36215168].
CTNND1 interacts with TUBA1A (IntAct) [PMID 27291054]; TUBB3 (IntAct) [PMID 27291054]; VAV2 (BioGRID) [PMID 25657827]; VCP (BioGRID) [PMID 23383273, 29540532, 35562734]; VPS33B (BioGRID) [PMID 29778605]; WDR48 (IntAct/BioGRID) [PMID 19615732]; WDR5 (BioGRID) [PMID 33022573]; WEE2-AS1 (BioGRID) [PMID 36168628]; WRAP73 (IntAct) [PMID 26545777]; XPO1 (BioGRID) [PMID 26673895]; YAP1 (IntAct) [PMID 21376238]; YES1 (BioGRID) [PMID 12640114, 36736316]; YWHAB (IntAct/BioGRID) [PMID 36931259]; YWHAG (IntAct/BioGRID/HPRD) [PMID 15324660, 36931259]; YWHAH (IntAct/BioGRID) [PMID 36931259]; YWHAQ (IntAct/BioGRID) [PMID 36931259]; YWHAZ (IntAct/BioGRID) [PMID 36931259]; ZBTB33 (IntAct/BioGRID/HPRD) [PMID 10207085, 15548582, 15564377, 20382170, 21670201, 22276175 and 5 more]; ZFPL1 (BioGRID) [PMID 34079125]; ZRANB1 (BioGRID) [PMID 35944360].
CTNND1 is in a complex with AMOT (CORUM) [PMID 25466890]; CDH11 (CORUM) [PMID 25466890]; CTNNB1 (CORUM) [PMID 25466890]; GLIS2 (CORUM) [PMID 17344476].